P-selectin glycoprotein ligand 1 (SELPLG)
Therapeutic Target Database, clinical trial target

Gene: SELPLG
Synonyms: Selectin P ligand; SPSGL-1; SELPLG; PSGL-1; P-selectin glycoprotein ligand-1; CD162 antigen
Function: A SLe(x)-type proteoglycan, which through high affinity, calcium-dependent interactions with E-, P- and L-selectins, mediates rapid rolling of leukocytes over vascular surfaces during the initial steps in inflammation. Critical for the initial leukocyte capture.

Drugs by highest clinical status
Phase 2: AbGn-168; Neihulizumab (inhibitor); RO-4905417; SelK2
